Set: Melanoma MALME-3M BTO:0004162 P003199
Species: Homo sapiens
Database: Enrichr library ProteomicsDB 2020
Set type: proteins with high abundance in a cell line or tissue by mass spectrometry
Resource: https://www.proteomicsdb.org/

Genes (442):
PLXNA1 STARD13 AHDC1 THEM4 SCARB1 LMTK2 MYO1D SMPD1 CPOX ALDH4A1 DHRS4 PPT1 SORT1 DARS2 ACSL3 GATM CBFA2T2 COQ6 C8orf82 NPC1L1 TMEM14C NDEL1 L1CAM ENTPD6 NENF
MDH2 TPRKB IARS2 LARP6 FBXO11 NAGA CSPG4 ING4 EPC1 FDFT1 PPIF TUSC3 ENPP1 RAB29 CTSD MSRB2 CS CALR EDEM3 GUSB KRT10 ITGAV LZTS1 SYPL1 IGF2R
RAB22A SLC12A9 S100B PLA2G15 TRERF1 NUCB1 IDH1 SPRYD4 CYP51A1 CALU CAPG RAB2A PRKDC FKBP11 TUSC2 DHRSX TTC21B RPN1 M6PR UFSP2 CTSA EMP3 ARHGAP39 HADHA MPV17
POLR1C POLI POFUT1 ALDH2 ENO2 IDH2 GRAMD4 SCCPDH ABHD10 HSPD1 ATP2A2 GNB2 RAB5B CYB5B PECR ITGB8 ACAA1 CTHRC1 ATP10D RNF5 EPHX1 RETSAT FNTB GNPTAB LYST
SIK2 ACTBL2 STAP2 SND1 APOD SLC35B3 NDUFAF5 REST ATP5F1B BPNT2 SNCA KIAA0930 FNTA CYP20A1 RGL2 HADHB RAB5C CYB561D2 LAMP1 GPNMB TAF11 SLC25A13 ZNF483 MYH10 ABHD12
ESYT1 MAFF SPRYD7 TIMP2 STXBP1 DOP1B CNPY2 QDPR KHSRP FAM3C PHF12 ACADVL GNPTG FASN TSPAN3 CPQ SUPT6H CNP NRP2 AMDHD2 ATL2 FDXR COQ7 ATP5F1A TIMM50
ARMC10 UBL3 TTC31 NAGLU PTPN9 ADPGK MTFMT PON2 CAPS SLC25A11 ANXA2 HIGD1A IDH3A DOLK FAR1 ASAH1 NSDHL BPHL MMP14 ACOT1 PGRMC2 FMN1 XRCC5 STX7 MLPH
CA8 ERO1A GAPDH THAP2 MANSC1 CLN6 SLC25A4 SSB LRPPRC TNRC18 DDX39B TNRC6C CD63 SUCLG2 CTSB SLC25A1 CCDC102A MELTF RAB38 TTYH3 PNPLA8 PLXND1 TBX3 SSBP1 SCARB2
CREG1 SPTBN2 PRDM2 FLG2 TXN2 ETHE1 IGSF8 SDCBP MICAL1 CRELD1 ATP6V1C1 GBA1 NOMO2 STIM2 VMA22 PLBD2 PSENEN ARSA FAHD1 CNPY4 NAXE SNX12 TSPAN4 PLEC KDELR3
CYB5R1 PSAP IKBIP MOSPD2 NCSTN ZBTB2 ARPC4 FAAP100 ANKFY1 MPDU1 OAT SACM1L RAB32 IL1RAP ARL6IP1 AP5B1 P4HB AGA TMEM120A GSTK1 ACTB NEB TBL2 HEXA SDF4
ARHGEF40 ACAD10 ANP32A CLCN7 PYGL NAE1 ABCD1 TMEM168 KRT2 SNX3 SLC25A5 TBC1D8B SERPINE2 IDH3B ACOT13 PDIA3 ACOT7 COMT SLC35B2 FH FUCA2 TM7SF3 CTDSPL FAM20B HSP90AA5P
WIPI1 RENBP NPC1 PYCARD VGF TPCN1 ATL1 CYB5R3 ARHGEF11 TXNDC5 ATP6V1E1 MANBA SGSH ORMDL2 PPT2 LGALS1 RAB27A ASB9 ARL8B SENP6 SLC27A3 CSPP1 OPA1 NNT HACD3
COQ3 LMF2 HEXB MCAM GDAP1 PMPCB USP40 KIRREL1 PLXNA2 IVD GNS RAB17 TPP1 SREBF2 DIABLO C5orf22 APOE MIMS2 KRT9 MREG NEU1 NUBPL CTSH DMAC2L PDIA6
BARD1 CYP27A1 GLA BCOR MSH5 PTPRS ALG12 GOLGA1 GLCE KDM6A GSTM4 ACTG1 SLC25A3 MAST2 EEA1 AIFM1 TCHH SNX14 PHF21A AGK ISOC2 KDELR2 SYNGR1 FKBP10 FER1L4
S100A1 ACO2 FBXW9 ACP6 LAMP2 RAB7A STX16 PIR FABP7 TRMT2B GLB1 LRPAP1 AHNAK2 LATS1 ATRN ACOT2 UGGT2 MGAT4B ECM1 CDK2 CDS2 PLOD3 ANK2 NHLRC3 GALC
HSP90B1 SARDH EMC9 TMX4 APMAP SEPTIN11 SLC25A6 PC CMC1 WDFY1 NT5DC3 ACSS1 GTF2IRD1 FIS1 PRDX3 PTTG1IP DNAJA4 THNSL1 DPP7 CBR3 UBE2G2 PEPD RPS6KA5 SLC5A3 ALDH1B1
POR PI4K2A RCN2 CASZ1 SEMA4C POLDIP2 NPC2 NSMCE4A VAT1 SFXN3 PDSS2 CLN5 SIRPA DDOST FKBP7 SLC23A2 CTSL METTL9 CROT KRT1 DDRGK1 BET1 DERL2 ATP6V1H ADAT1
OXSM DLD HINT2 VAMP3 RDH11 GSTO1 ANXA5 CD68 POP5 HIBADH KDELR1 GNB1 NAT14 LGALS3 GIPC2 PROX1 SHMT2
